R6BR(WBbt:0004012)
Caenorhabditis elegans, WormEnrichr library Anatomic Associations WormBase 2018

Set type: genes associated with an anatomical structure

Genes (29):
mab-20, mab-21, atp-2, lov-1, mab-3, ins-2, stam-1, unc-130, eat-20, arl-6, cwp-5, gly-2, bbs-5, mec-6, bbs-1, che-2, bbs-2, bbs-8, sop-3, ida-1, pkd-2, nphp-4, osm-12, nphp-1, che-13,
flp-6, arl-13, ldb-1, osm-5
